Organism: Homo sapiens
Source: Harmonizome dataset InterPro Predicted Protein Domain Annotations
Set type: protein domain
Association: protein-protein domain associations by sequence similarity to domain signatures
Measurement: association by computational motif search

Genes (13):
ANXA1, ANXA10, ANXA11, ANXA13, ANXA2, ANXA3, ANXA4, ANXA5, ANXA6, ANXA7, ANXA8, ANXA8L1, ANXA9

Set: Annexin
Link: https://www.ebi.ac.uk/interpro/entry/IPR001464
